Disease: neurodevelopmental disorder with speech delay, movement abnormalities, and seizures
Species: Homo sapiens
Database: Alliance of Genome Resources disease annotations
Description: An autosomal dominant intellectual developmental disorder characterized by motor delay with mildly delayed walking, variably impaired intellectual development with poor or absent speech, behavioral abnormalities, early-onset seizures, and movement abnormalities, including tremor, ataxia, and dyskinesias that has material basis in heterozygous mutation in the UNC13A gene on chromosome 19p13.
Identifier: DOID:0061253
Parent terms: is a autosomal dominant intellectual developmental disorder
Evidence codes: IAGP association of genotype and phenotype

Associated genes (1):
- UNC13A (unc-13 homolog A): implicated, IAGP
